Organism: Mus musculus
Source: Enrichr library MGI Mammalian Phenotype Level 4 2024
Set type: genes associated with a phenotype
Resource: http://www.informatics.jax.org/

Genes (15):
Atmin, Ccdc40, Cimap3, Clxn, Dnah11, Dync2h1, Dync2li1, Ift122, Ift172, Ift56, Mks1, Noto, Rfx3, Tbx6, Zic3

Gene list: Abnormal Motile Primary Cilium Morphology MP:0004131
